Relations of Homo sapiens CEBPB in MSigDB transcription factor motif sets, through Pathway Commons

CEBPB controls expression of AAR2; ABCA6; ACAA2; ACAN; ACE2; ACLY; ACSL5; ACVR2A; ADAMTS5; ADGRG3; ADRB2; AFF3; AKR1D1; ALB; ALDH1A2; ALDOA; AMTN; ANGPT1; ANKRD11; AP1G1; AP1S2; APC; AQP9; ARF6; ARHGEF38.
CEBPB controls expression of ARID1B; ARNT; ARPP21; ARRDC3; ASAH2; ASCL2; ASGR1; ATAD2; ATP13A4; B4GALT1; BAHD1; BAZ1A; BCL11A; BCL6; BDKRB1; BDNF; BMF; BMX; BNC2; BNIP3L; BUD31; C1QL1; C1S; C1orf122; C2CD2.
CEBPB controls expression of C3; CACNB1; CACNB2; CAPN6; CASK; CASQ1; CASS4; CAVIN2; CBX4; CCL3; CCND2; CCNL1; CDC42EP3; CDKL5; CDKN1B; CEP120; CEP41; CEPT1; CFL2; CHAC1 [PMID 25931127]; CHD2; CHEK2; CHRM1; CHST9; CIPC.
CEBPB controls expression of CITED1; CITED4; CKAP4; CLDN10; CLIP1; CLN5; CNOT1; COL25A1; COL4A3; COL4A4; CP; CPNE4; CRCP; CRIM1; CSDE1; CSMD3; CSNK1E; CTDSPL2; CTNNAL1; CUEDC1; CYP24A1; DBH; DCAF6; DCN; DDIT3.
CEBPB controls expression of DDR2; DDX47; DENND2D; DENND4A; DLX1; DMD; DOCK3; DSC1; DUSP1; DYRK1A; DYRK3; ECHDC2; EDN2; EFNA5; EHF; EIF4A1; EIF4A2; ELAVL2; ELMO3; EP300; EPHA7; EPHB6; ERBB4; ERF; ERLIN1.
CEBPB controls expression of ERRFI1; ESR1; ETF1; ETV1; ETV6; F9; FABP4; FAM217B; FAM53C; FAM91A1; FAP; FAR1; FBXL14; FBXW4; FBXW7; FCER1G; FGA; FGB; FGF14; FGF9; FHIT; FIGN; FLOT2; FLVCR2; FMO2.
CEBPB controls expression of FOXN3; FOXP1; FOXP2; FOXP3; FRMD5; FST; G0S2; GABRA3; GARS1; GDPD5; GEN1; GLIPR2; GLP2R; GOT1; GPATCH11; GPR3; GPR85; GPX1; GRM7; GSR; GYG1; GYS1; H1-2; H2AJ; H2AZ1.
CEBPB controls expression of H3-3B; HAVCR1; HECTD4; HEXIM2; HNRNPR; HOXA5; HOXC10; HOXC13; HOXC4; HSP90B1; ID3; IDH1; IGFBP5; IL10; IL19; IL1B; IL1F10; IL1RAPL2; IL23A; IL27; IMPDH1; IP6K2; IRF5; ITGA11; ITGA5.
CEBPB controls expression of ITK; ITPR3; JADE2; JADE3; KCNE3; KCNH7; KCNJ13; KCNJ2; KDM4A; KLF5 [PMID 17011499, 21993314, 24584857]; KLHL6; KLHL7; KLK9; KPNA3; KRT23; KRT25; KTN1; LARP7; LCOR; LEMD2; LEP; LGALS12; LINC00670; LMO4; LONRF3.
CEBPB controls expression of LPO; LRFN4; LRP1; LRRTM3; LUZP1; LYPD1; MAGED2; MAP2K3; MAP2K6; MAP3K3; MAP4K4; MAPK14; MARCKS; MARVELD1; MBIP; MBNL1; MCMBP; ME3; MED12L; MEOX2; METTL9; MIDEAS; MIR22HG; MITF; MMP27.
CEBPB controls expression of MOSPD2; MPPED2; MRC2; MREG; MSH5; MTF1; MTF2; MTSS1; MYBPC1; MYH3; MYH4; MYH7; MYO1C; MYRFL; NADK; NDRG1; NEK6; NFATC4; NFE2L2; NFIL3; NFKBIA; NFKBIE; NFKBIZ; NHLH1; NLRP3.
CEBPB controls expression of NOL4L; NREP; NRP2; NSD3; ONECUT2; OPN1LW; OTOP3; P2RY1; P2RY13; P2RY4; PAFAH2; PALS2; PANK3; PAX8; PBDC1; PCDH7; PCDH8; PCDHGC3; PCF11; PCTP; PDAP1; PDCL; PDE1B; PDE3B; PDE4D.
CEBPB controls expression of PDGFB; PDGFC; PDGFRA; PDGFRL; PER1; PFN2; PHF21A; PHLDB1; PHOSPHO1; PHOX2B; PIK3R1; PIM1; PIP5K1A; PITX2; PKNOX2; PLA2G2E; PLA2G4A; PLCB1; PLCB2; PLPP5; POLG; PPARG [PMID 9065481, 11872672, 17011499, 19843474, 21425435, 23239344]; PPL; PPM1A; PPM1B.
CEBPB controls expression of PPP1CB; PPP1R3D; PRDM16; PRDX3; PRDX4; PRG4; PRKCG; PRLR; PRR14L; PTCH1; PTGIR; PTGR3; RAB11FIP1; RAB2A; RAB3IP; RAD23B; RARB; RASAL2; RBM39; RBPMS; RC3H2; RCAN1; RCOR1; RFX4; RGN.
CEBPB controls expression of RGR; RGS3; RHOB; RIN3; RNF17; RORA; RPA3; RPS21; RRBP1; RS1; RUVBL2; S100A8; S100A9; S100PBP; S1PR5; SAA1; SARNP; SARS1; SBF2; SBSN; SEPHS2; SERPINA7; SERPINE1; SERPINF1; SERTAD4.
CEBPB controls expression of SFTPD [PMID 11596110]; SFXN4; SIK3; SIRPA; SKIDA1; SLC12A1; SLC19A3; SLC25A12; SLC25A35; SLC39A13; SLC6A4; SLC7A11; SLIT3; SMAD1; SMAD6; SMARCA1; SMARCA2; SMARCAD1; SMC6; SMIM29; SOBP; SOCS2; SOX10; SOX5; SP8.
CEBPB controls expression of SPAG9; SPIB; SPRED1; SPRR1B; SPRY4; SPTLC2; SRPK1; ST18; STAT3; STC1; STC2; STEAP2; STEAP4; STK39; STMN1; STRN; STX18; SULF1; SYNCRIP; SYNJ1; TAC1; TAFA1; TBL1X; TBL1Y; TBR1.
CEBPB controls expression of TCF12; TFDP2; TFE3; TGFB3; TGIF1; THRA; TMEM104; TMEM255A; TMPRSS4; TNF; TNFSF13B; TNFSF14; TNNC2; TOB1; TOP1; TP63; TPM2; TRIB1; TRMT10A; TRPM1; TSHZ2; TSHZ3; TSPAN5; TTC39B; TUBA1A.
CEBPB controls expression of TUBB6; TXLNG; UBE2E2; UBQLN1; UGP2; USP9X; VAMP3; VCAN; VIT; VNN3P; VPS13C; WDR81; WNK2; WNT10B; WNT5A; WNT6; YIPF7; YRDC; ZBTB12; ZBTB18; ZBTB20; ZEB2; ZFP36L1; ZFYVE9; ZIC1.
CEBPB controls expression of ZIC4; ZNF217.
CEBPB has its expression controlled by ATF2; CEBPA; DDIT3; ESR1; ESRRA; GATA1; ITGAL; MAX; MEF2A; MEIS1; MYB [PMID 10542314]; MYC; MYCN; SP1; SREBF1; TFCP2; VDR.